# NIP7

Organism: Homo sapiens
Source: Enrichr library huMAP
Set type: proteins that physically interact with the named protein or belong to its complex
Resource: http://proteincomplexes.org/

Genes (44):
CCDC137, DDX21, DDX24, DDX27, DDX56, DHX30, DHX57, DKC1, EBNA1BP2, FTSJ3, GNL3, GTPBP4, HERC5, LARP1, LLPH, LYAR, MOV10, MRTO4, MYBBP1A, MYEF2, NOP16, NOP53, NOP56, NSA2, PES1,
RBM28, REXO4, RIOX2, RPF2, RPL26, RPL26L1, RPL36A, RPL7L1, RPS5, RRP1B, RRP8, RRP9, RRS1, SDAD1, STAU2, TENT4B, WDR12, ZC3HAV1, ZNF771
